Organism: Caenorhabditis elegans
Source: WormBase anatomy annotations

Genes expressed here (7):
- myrf-2 (Myelin regulatory factor homolog 2, N-terminal): WBPaper00040986
- elt-6 (Transcription factor elt-6): WBPaper00004833
- egl-18 (Putative transcription factor egl-18): WBPaper00004833
- dpy-31 (Zinc metalloproteinase dpy-31): WBPaper00040986
- rad-54.L2 (Helicase ARIP4;Helicase ATP-binding domain-containing protein): WBPaper00040986
- pha-4 (Defective pharyngeal development protein 4): WBPaper00031983
- hcp-3 (Histone H3-like centromeric protein hcp-3): uncertain, WBPaper00005281

Structure: ABarapaaaa
embryonic cell
Identifier: WBbt:0006071
Parent terms: is a embryonic cell
